Tetrahydrobiopterin (BH4) synthesis recycling salvage and regulation
Homo sapiens, miEAA, miRPathDB Reactome mature

microRNAs (4):
hsa-miR-196b-5p, hsa-miR-378a-3p, hsa-miR-382-3p, hsa-miR-494-3p
